IRF4 (interferon regulatory factor 4)
Homo sapiens, ChEA3 tissue library, fibroblast

Content: genes co-expressed with the factor in samples of this tissue

Co-expressed genes (300):
RP5-928E24.4, ZNF688, CRB1, EMCN, FAM110D, ATP8A2, GAN, AICDA, RP11-638L3.4, NOVA1, KLF15, AC092638.2, CTD-2062F14.2, DOK2, MIR9-1HG, FOXB1, RND1, ADAMTS18, MSX1, UCN3, OR7E148P, AC002429.5, GAD2, AFMID, RIPPLY3,
ADRB1, ERLIN2, RP11-329N22.2, FOXI2, PPIAL4G, RP11-350E12.5, CELF5, SHISA9, ALG14, PSD4, MAS1, ADPRHL1, AC083899.1, ZNF285, KB-1980E6.2, STAR, GDF7, AC074141.3, TBR1, DLX6, ASGR1, RBBP8P1, LMX1A, NTNG2, RP1-296G17.3,
IFNL3P1, KRTAP4-16, MAFA, TECTB, FCGR3B, HDC, SLC25A48, HNF1B, RP11-628J14.1, ABC7-42418200C9.1, CCDC170, AKR1C8, ZNF705D, DMRTB1, BOD1L2, PGLYRP2, AF165138.7, AC140725.8, KLRK1, AC115115.4, SLC25A5P9, RP5-964H19.2, ICOS, AC004019.10, DUTP4,
RP11-558F24.2, LMOD2, RPL23AP22, SLC29A4P1, IRGC, CST8, AC110754.3, IGKV3OR22-2, RP11-51E20.1, OR4K5, CENPUP2, CBX1P5, GOLGA2P6, AC008686.1, MEP1AP4, PGAM1P11, PAX6, RPL6P21, KLF8P1, ARK2C, PCBD2, KYNUP3, LMO3, EPO, SYT12,
LILRA5, ABHD17AP6, PAX2, NIFKP4, GRIA4, RP11-69H7.2, CDKL1, SLITRK2, DNAJB5P1, SBK3, PEAK3, SKIDA1, RP11-766F14.2, MPO, SFTPC, RP11-959F10.5, RP11-527L4.9, TSPAN32, TRMT9B, ITGAX, RTEL1P1, RP11-350G24.2, SPRR2E, PRR9, LCE1B,
MDGA2, CICP27, CD180, ZNF66, RASA4B, SIX3, AC006987.6, VWA5B2, SLC12A5, MOBP, FAM197Y9, RHD, OR8B5P, CD3G, ICA1, GCM1, SFI1, AFF2, TCEANC, ANKRD34A, ADAM20P1, OPRK1, PPP1R9A, RP1-131F15.2, RPS6P21,
LGI1, GPT, TMPRSS11B, USP27X, RPS3AP46, SHISA6, PPIE, SLC16A10, GPLD1, NDRG2, ANO5, AMER3, FUT2, RP1, RPL37AP1, AC004386.4, GFRA3, ZNF414, TMEM41A, SLC26A4, RPL29P2, ETV3, NPFFR1, CHRNA4, CCNDBP1,
ENTPD8, HS3ST3B1, CDK4P1, HS3ST4, FAR2P1, ADCYAP1R1, CACNG3, BCL10, AC013470.8, DAW1, JAKMIP2, IL10RA, UBTFL11, RP11-5A19.5, TLCD2, ERBB4, EMX2, DGAT2, STK31, DLX3, PPIL6, CFAP157, POU2F3, TNIP3, SCLY,
NOVA2, C6orf132, XIRP2, PAK5, GPR35, MYH7B, RP11-252A24.2, SENP2, HIF3A, APOA2, RP11-503N18.5, ACTG1P16, FKBP9P1, GOLGA8S, LYPD4, MTND5P28, KHDRBS2, TMEM238, ONECUT2, CSPG5, AGBL2, SACK1H, PROCA1, KCNJ16, POM121L9P,
NUTM2G, MPZL3, RND2, PROSER3, H2BC26, CACNA1E, MAPKBP1, ZNF284, FAM135B, HTATSF1P1, NPM2, NFATC3, CELF4, DPP6, FIS1, AP1S3, AC091493.1, PCYT1B, PRR29, SSX5, LRRC4C, FAM181B, SAMD3, IL1RAPL1, SPINK13,
HINT3, SRGAP2B, PCDHGB6, SOX18, FOXP2, IPO8P1, CTC-479C5.12, DCP1A, RPS6KA6, MTHFD2P1, DCAKD, GSTO2, ANKRD20A7P, ATP2B2, PCDHB1, NOS1AP, HOOK2, XKR4, IPO5P1, KCNK10, DAPK2, PXYLP1, CYP4A11, SOX10, ELAVL3,
RP1-34L19.1, SUZ12P1, CYP3A4, SCRG1, MS4A10, CDH19, FAM180B, MON1B, FBXO48, CCDC78, DSTNP1, MNX1, CCNC, DOCK8, PCDH17, MS4A2, KDM3B, AQR, RP11-12A20.7, SCUBE1, ZNF578, SP110, RP11-333E13.4, MEIOC, KLHDC7B
